Schwann cell migration
Danio rerio, FishEnrichr library Phenotype GeneRIF

Set type: genes linked to the term through PubMed papers that mention both

Genes (10):
- dync1h1 (dynein, cytoplasmic 1, heavy chain 1)
- bdnf (brain derived neurotrophic factor)
- pard3ab (par-3 family cell polarity regulator alpha, b)
- chd7 (chromodomain helicase DNA binding protein 7)
- znf16l (zinc finger protein 16 like)
- rac1a (Rac family small GTPase 1a)
- hmgcs1 (3-hydroxy-3-methylglutaryl-CoA synthase 1 (soluble))
- prnpa (prion protein a (Kanno blood group))
- nrg1 (neuregulin 1)
- sox10 (SRY-box transcription factor 10)
